microRNA: rno-miR-151-3p
Species: Rattus norvegicus
Database: miRDB v6.0
Method: targets predicted by MirTarget, scored from 50 to 100; a score above 80 is most likely real

Predicted targets, score 80 to 90 (16):
- Eif2a (eukaryotic translation initiation factor 2A)
- Sim1 (SIM bHLH transcription factor 1)
- Clk1 (CDC-like kinase 1)
- Fdx1 (ferredoxin 1)
- Tmem185a (transmembrane protein 185A)
- Psma1 (proteasome 20S subunit alpha 1)
- Slc30a10 (solute carrier family 30, member 10)
- Pabpc6 (poly(A) binding protein, cytoplasmic 6)
- Parp14 (poly (ADP-ribose) polymerase family, member 14)
- Clasp2 (cytoplasmic linker associated protein 2)
- Cln5 (CLN5 lysosomal BMP synthase)
- Nbr1 (NBR1, autophagy cargo receptor)
- Dennd2c (DENN domain containing 2C)
- Zrsr2-ps1 (zinc finger (CCCH type), RNA binding motif and serine/arginine rich 2, pseudogene 1)
- Eif3a (eukaryotic translation initiation factor 3, subunit A)
- Atp2a2 (ATPase sarcoplasmic/endoplasmic reticulum Ca2+ transporting 2)

Predicted targets, score 90 to 100 (8):
- Ago3 (argonaute RISC catalytic component 3)
- Btbd1 (BTB domain containing 1)
- Nsun4 (NOP2/Sun RNA methyltransferase 4)
- Ppp4r4 (protein phosphatase 4, regulatory subunit 4)
- Romo1 (reactive oxygen species modulator 1)
- Tex47 (testis expressed 47)
- Tgif1 (TGFB-induced factor homeobox 1)
- Thoc2 (THO complex subunit 2)
